# Extracellular vesicle

Organism: Sus scrofa
Source: miEAA, RNALocate mature

microRNAs (5):
- ssc-miR-148a-3p
- ssc-miR-532-5p
- ssc-miR-378
- ssc-let-7f-5p
- ssc-let-7f-3p
